vulval muscle extension variant
Caenorhabditis elegans, WormBase phenotype annotations

Any variation in the extension of vulval muscles compared to control.  In C. elegans contralateral vulval muscles fail to meet at the midline.

Identifier: WBPhenotype:0001934
Parent terms: is a vulval muscle variant

Genes whose perturbation gives this phenotype (2):
- unc-40 (Netrin receptor unc-40): (allele) WBPaper00036485
- madd-2 (E3 ubiquitin-protein ligase TRIM9): (allele) WBPaper00036485
